Structure: yolk sac endoderm
Species: Mus musculus
Database: Alliance of Genome Resources curated wild-type expression
Identifier: EMAPA:16086
Parent terms: part of extraembryonic endoderm; part of yolk sac
Child terms with annotated genes: yolk sac parietal endoderm (6); yolk sac visceral endoderm (29)
Aspect: anatomical structure

Genes expressed here (147):
- Enpp2 (ectonucleotide pyrophosphatase/phosphodiesterase 2): (TS11, RNA in situ) PMID:19808661; (TS13, RNA in situ) PMID:16829511
- Pecam1 (platelet/endothelial cell adhesion molecule 1): (TS16, immunohistochemistry) PMID:17070019
- Sox17 (SRY (sex determining region Y)-box 17): (TS13, RNA in situ) PMID:19896480; (TS15, immunohistochemistry) PMID:26418893
- Spink1 (serine peptidase inhibitor, Kazal type 1): (TS13, RNA in situ) PMID:17683524
- Arl8b (ADP-ribosylation factor-like 8B): (TS13, immunohistochemistry) PMID:28827407
- Tnrc6a (trinucleotide repeat containing 6a): (TS15, knock-in reporter) PMID:22187428
- Phlda2 (pleckstrin homology like domain, family A, member 2): (TS20, immunohistochemistry) PMID:10594239; (TS13, RNA in situ) PMID:17683524; 2 more
- Brpf1 (bromodomain and PHD finger containing, 1): (TS20, knock-in reporter) PMID:24646517
- Vcl (vinculin): (TS15, immunohistochemistry) PMID:20737513
- Lpar1 (lysophosphatidic acid receptor 1): (TS13, RNA in situ) PMID:16829511
- Ceacam1 (CEA cell adhesion molecule 1): (TS23, immunohistochemistry) PMID:8896983
- Mt1 (metallothionein 1): (TS22, northern) PMID:6202573
- Epo (erythropoietin): (TS11, immunohistochemistry); (TS12, immunohistochemistry)
- Slc40a1 (solute carrier family 40 (iron-regulated transporter), member 1): (TS15, immunohistochemistry) PMID:16787915
- Pdpn (podoplanin): (TS19, immunohistochemistry) PMID:18570254; (TS22, immunohistochemistry) PMID:18570254; 2 more
- Airn (antisense Igf2r RNA): (TS15, RT-PCR) PMID:31329595
- Tdh (L-threonine dehydrogenase): (TS13, RNA in situ) PMID:17683524
- Cd34 (CD34 antigen): (TS13, immunohistochemistry) PMID:9766450; (TS13, immunohistochemistry) PMID:7528578; 2 more
- Kdm5c (lysine demethylase 5C): (TS21, RT-PCR) PMID:8872478; (TS20, RT-PCR) PMID:8872478; 1 more
- Tet2 (tet methylcytosine dioxygenase 2): (TS13, RNA in situ) PMID:29108636
- Pla2g12b (phospholipase A2, group XIIB): (TS13, RNA in situ) PMID:17683524
- Cubn (cubilin): (TS13, RNA in situ) PMID:17683524
- Dppa3 (developmental pluripotency-associated 3): (TS13, immunohistochemistry) PMID:22019303
- Id1 (inhibitor of DNA binding 1, HLH protein): (TS11, RNA in situ) PMID:8989524
- Ldlrap1 (low density lipoprotein receptor adaptor protein 1): (TS19, immunohistochemistry) PMID:17077144
- Ptma (prothymosin alpha): (TS17, RNA in situ) PMID:8866647
- Foxk1 (forkhead box K1): (TS20, RNase protection) PMID:9152011; (TS17, RNase protection) PMID:9152011
- Foxj3 (forkhead box J3): (TS20, RNase protection) PMID:9152011; (TS17, RNase protection) PMID:9152011
- Aldh1a2 (aldehyde dehydrogenase family 1, subfamily A2): (TS13, RNA in situ) PMID:15175265
- Mir17 (microRNA 17): (TS15, RNA in situ) PMID:22187428
- Cited1 (Cbp/p300-interacting transactivator with Glu/Asp-rich carboxy-terminal domain 1): (TS12, RNA in situ) PMID:9533950; (TS11, RNA in situ) PMID:9533950
- Rybp (RING1 and YY1 binding protein): (TS13, immunohistochemistry) PMID:16055728
- Esx1 (extraembryonic, spermatogenesis, homeobox 1): (TS15, RNA in situ) PMID:9874789; (TS17, RNA in situ) PMID:9874789
- Krt19 (keratin 19): (TS11, immunohistochemistry) PMID:11062258
- Apob (apolipoprotein B): (TS14, RNA in situ) PMID:9026532
- Ihh (Indian hedgehog): (TS13, RNA in situ) PMID:9242425; (TS11, RNA in situ) PMID:9242425; 2 more
- Vegfa (vascular endothelial growth factor A): (TS13, immunohistochemistry) PMID:15175265; (TS12, RNA in situ) PMID:7647376
- Slc39a4 (solute carrier family 39 (zinc transporter), member 4): (TS19, knock-in reporter) PMID:17483098
- Rcn2 (reticulocalbin 2): (TS11, immunohistochemistry) PMID:20080709
- Mki67 (antigen identified by monoclonal antibody Ki 67): (TS15, immunohistochemistry) PMID:22187428
- Hoxb5 (homeobox B5): (TS13, RNA in situ) PMID:2458220
- Epor (erythropoietin receptor): (TS11, immunohistochemistry); (TS12, immunohistochemistry)
- Rbm47 (RNA binding motif protein 47): (TS13, RNA in situ) PMID:26789794; (TS13, knock-in reporter) PMID:26789794
- Pls3 (plastin 3 (T-isoform)): (TS24, immunohistochemistry) PMID:7655078; (TS13, immunohistochemistry) PMID:2686960; 2 more
- Bmp6 (bone morphogenetic protein 6): (TS20, RT-PCR) PMID:9152011; (TS17, RT-PCR) PMID:9152011
- Rpn1 (ribophorin I): (TS15, immunohistochemistry) PMID:25009997
- Trp53 (transformation related protein 53): (TS17, RNA in situ) PMID:1821855
- Slc2a1 (solute carrier family 2 (facilitated glucose transporter), member 1): (TS11, RNA in situ) PMID:1289053
- Tet1 (tet methylcytosine dioxygenase 1): (TS13, RNA in situ) PMID:29108636
- Rela (Rela proto-oncogene, NFKB subunit): (TS14, immunohistochemistry) PMID:25009997
- Vil1 (villin 1): (TS13, immunohistochemistry) PMID:2686960
- Ubr4 (ubiquitin protein ligase E3 component n-recognin 4): (TS15, immunohistochemistry) PMID:30111582
- Vps26a (VPS26 retromer complex component A): (TS13, RNA in situ) PMID:1638986; (TS15, RNA in situ) PMID:1638986
- Hbb-y (hemoglobin Y, beta-like embryonic chain): (TS20, RNase protection) PMID:9152011
- Ins2 (insulin II): (TS20, RNA in situ) PMID:9291463
- Nr5a2 (nuclear receptor subfamily 5, group A, member 2): (TS11, RNA in situ) PMID:12972592; (TS12, RNA in situ) PMID:10559496
- T (brachyury, T-box transcription factor T): (TS13, immunohistochemistry) PMID:16545989; (TS12, immunohistochemistry) PMID:16545989; 2 more
- Lrp1 (low density lipoprotein receptor-related protein 1): (TS23, RNA in situ) PMID:7514554
- Gkn2 (gastrokine 2): (TS22, immunohistochemistry) PMID:25290738; (TS20, immunohistochemistry) PMID:25290738; 1 more
- Foxs1 (forkhead box S1): (TS17, RNase protection) PMID:9152011; (TS20, RNase protection) PMID:9152011
- Mttp (microsomal triglyceride transfer protein): (TS15, RNA in situ) PMID:10744773
- Map1lc3b (microtubule-associated protein 1 light chain 3 beta): (TS19, immunohistochemistry) PMID:17077144
- Pam16 (presequence translocase-asssociated motor 16): (TS16, immunohistochemistry) PMID:12704206
- Cldn7 (claudin 7): (TS13, RNA in situ) PMID:15175265
- Hspa1a (heat shock protein family A (Hsp70) member 1A): (TS23, northern) PMID:3582732
- Dot1l (DOT1 like histone lysine methyltransferase): (TS15, knock-in reporter) PMID:18787701
- Tfrc (transferrin receptor): (TS15, immunohistochemistry) PMID:16787915
- Mtus1 (mitochondrial tumor suppressor 1): (TS19, RNA in situ) PMID:24288149; (TS20, RNA in situ) PMID:24288149; 1 more
- Acta2 (actin alpha 2, smooth muscle, aorta): (TS13, immunohistochemistry) PMID:18400219; (TS11, immunohistochemistry) PMID:18400219
- S100g (S100 calcium binding protein G): (TS25, immunohistochemistry) PMID:1286620
- Lrpap1 (low density lipoprotein receptor-related protein associated protein 1): (TS23, RNA in situ) PMID:7514554
- Pdgfa (platelet derived growth factor, alpha): (TS23, immunohistochemistry) PMID:7588258
- Cnbp (cellular nucleic acid binding protein): (TS12, RNA in situ); (TS11, RNA in situ)
- Selenos (selenoprotein S): (TS15, immunohistochemistry) PMID:25009997; (TS15, RT-PCR) PMID:25009997
- Id3 (inhibitor of DNA binding 3): (TS11, RNA in situ) PMID:8989524
- Lamp1 (lysosomal-associated membrane protein 1): (TS13, immunohistochemistry) PMID:28827407
- Tbx3 (T-box 3): (TS11, RNA in situ) PMID:8853987
- Mogat2 (monoacylglycerol O-acyltransferase 2): (TS13, RNA in situ) PMID:17683524
- Ifitm3 (interferon induced transmembrane protein 3): (TS12, immunohistochemistry) PMID:23639725
- Rps28 (ribosomal protein S28): (TS13, knock-in reporter) PMID:9784405
- Krt8 (keratin 8): (TS11, immunohistochemistry) PMID:11062258
- Qki (quaking, KH domain containing RNA binding): (TS13, RNA in situ) PMID:15175265
- Afp (alpha fetoprotein): (TS20, RNase protection) PMID:9152011; (TS13, RNA in situ) PMID:19896480; 4 more
- Tmprss2 (transmembrane protease, serine 2): (TS12, RNA in situ) PMID:11169526; (TS18, RNA in situ) PMID:11169526; 2 more
- Smad9 (SMAD family member 9): (TS11, RNA in situ) PMID:16765933
- Tet3 (tet methylcytosine dioxygenase 3): (TS13, RNA in situ) PMID:29108636
- Hnf1b (HNF1 homeobox B): (TS12, knock-in reporter) PMID:10518495; (TS12, RNA in situ) PMID:1685890
- Vcam1 (vascular cell adhesion molecule 1): (TS12, immunohistochemistry) PMID:11124112
- Ccdc47 (coiled-coil domain containing 47): (TS15, immunohistochemistry) PMID:25009997; (TS15, western) PMID:25009997; 1 more
- Lrp2 (low density lipoprotein receptor-related protein 2): (TS19, immunohistochemistry) PMID:17077144
- Ttr (transthyretin): (TS16, RNA in situ) PMID:3690669; (TS20, RNA in situ) PMID:3690669
- Cdkn1a (cyclin dependent kinase inhibitor 1A): (TS15, immunohistochemistry) PMID:22187428
- Ate1 (arginyltransferase 1): (TS17, knock-in reporter) PMID:12098698
- Bmp7 (bone morphogenetic protein 7): (TS13, RNA in situ) PMID:9056639; (TS12, RNA in situ) PMID:10079236
- Flcn (folliculin): (TS17, knock-in reporter) PMID:21258407
- Igf2 (insulin-like growth factor 2): (TS11, RNA in situ) PMID:1964408
- Cpn1 (carboxypeptidase N, polypeptide 1): (TS13, RNA in situ) PMID:19896480
- Pls1 (plastin 1 (I-isoform)): (TS24, immunohistochemistry) PMID:7655078; (TS22, immunohistochemistry) PMID:7655078; 2 more
- Foxa3 (forkhead box A3): (TS17, RNase protection) PMID:9152011; (TS20, RNase protection) PMID:9152011
- Chst15 (carbohydrate sulfotransferase 15): (TS13, RNA in situ) PMID:17051481
- Hnf4a (hepatic nuclear factor 4, alpha): (TS15, RNA in situ) PMID:8052626; (TS13, RNA in situ) PMID:8052626; 1 more
- Runx1 (runt related transcription factor 1): (TS12, knock-in reporter) PMID:24632399; (TS13, knock-in reporter) PMID:28322735; 2 more
- Pepf (pepsinogen F): (TS15, RNA in situ) PMID:11566730; (TS24, immunohistochemistry) PMID:11566730
- Pdgfra (platelet derived growth factor receptor, alpha polypeptide): (TS22, knock-in reporter) PMID:12748302; (TS15, knock-in reporter) PMID:20826533; 1 more
- Cdkn1c (cyclin dependent kinase inhibitor 1C): (TS21, immunohistochemistry) PMID:11677056
- Lamp2 (lysosomal-associated membrane protein 2): (TS19, immunohistochemistry) PMID:17077144
- Derl2 (Der1-like domain family, member 2): (TS15, RT-PCR) PMID:25009997
- Lef1 (lymphoid enhancer binding factor 1): (TS15, RNA in situ) PMID:16892173
- Mmp9 (matrix metallopeptidase 9): (TS13, RNA in situ) PMID:7493406; (TS12, RNA in situ) PMID:8563023; 2 more
- Ddx11 (DEAD/H box helicase 11): (TS13, RNA in situ) PMID:22678773
- Slc2a2 (solute carrier family 2 (facilitated glucose transporter), member 2): (TS11, RNA in situ) PMID:1289053
- Gpx4 (glutathione peroxidase 4): (TS11, RNA in situ) PMID:16684775
- Slc22a3 (solute carrier family 22 (organic cation transporter), member 3): (TS15, RT-PCR) PMID:31329595
- Eea1 (early endosome antigen 1): (TS15, immunohistochemistry) PMID:30111582
- Flvcr1 (feline leukemia virus subgroup C cellular receptor 1): (TS13, RNA in situ) PMID:18258918; (TS11, RNA in situ) PMID:18258918
- Snrk (SNF related kinase): (TS20, RNA in situ) PMID:12234663
- Mixl1 (Mix paired-like homeobox): (TS14, immunohistochemistry) PMID:24632399
- Cdh1 (cadherin 1): (TS17, immunohistochemistry) PMID:21401944; (TS15, immunohistochemistry) PMID:25138534; 1 more
- F2 (coagulation factor II): (TS15, RNA in situ) PMID:9636195
- Gata4 (GATA binding protein 4): (TS11, immunohistochemistry) PMID:20080709; (TS12, immunohistochemistry) PMID:8045339; 2 more
- Foxj1 (forkhead box J1): (TS17, RNase protection) PMID:9152011; (TS20, RNase protection) PMID:9152011
- Foxa2 (forkhead box A2): (TS17, RNase protection) PMID:9152011; (TS12, immunohistochemistry) PMID:28322735; 2 more
- H19 (H19, imprinted maternally expressed transcript): (TS20, RT-PCR) PMID:9770268; (TS19, RT-PCR) PMID:9770268
- Fgf2 (fibroblast growth factor 2): (TS13, immunohistochemistry) PMID:1372572
- Hnrnpl (heterogeneous nuclear ribonucleoprotein L): (TS25, immunohistochemistry) PMID:37148985
- Arid3b (AT-rich interaction domain 3B): (TS17, knock-in reporter) PMID:25336743; (TS15, knock-in reporter) PMID:25336743
- Dhh (desert hedgehog): (TS20, RT-PCR) PMID:9152011; (TS17, RT-PCR) PMID:9152011
- Apoc2 (apolipoprotein C2): (TS13, RNA in situ) PMID:17683524
- Acta1 (actin alpha 1, skeletal muscle): (TS13, immunohistochemistry) PMID:18400219
- Tcp1 (t-complex protein 1): (TS15, RT-PCR) PMID:31329595
- Derl1 (Der1-like domain family, member 1): (TS15, RT-PCR) PMID:25009997; (TS15, immunohistochemistry) PMID:25009997
- Slc2a3 (solute carrier family 2 (facilitated glucose transporter), member 3): (TS11, RNA in situ) PMID:1289053
- Klb (klotho beta): (TS17, RNA in situ) PMID:11044614
- Rapgef2 (Rap guanine nucleotide exchange factor (GEF) 2): (TS13, immunohistochemistry) PMID:17826737
- Lcp1 (lymphocyte cytosolic protein 1): (TS13, immunohistochemistry) PMID:2686960; (TS24, immunohistochemistry) PMID:7655078
- Plcg1 (phospholipase C, gamma 1): (TS15, knock-in reporter) PMID:11744703
- Pth1r (parathyroid hormone 1 receptor): (TS15, RNA in situ) PMID:12586782
- Foxa1 (forkhead box A1): (TS20, RNase protection) PMID:9152011; (TS17, RNase protection) PMID:9152011
- Fosl1 (fos-like antigen 1): (TS15, knock-in reporter) PMID:11044407
- Gpx3 (glutathione peroxidase 3): (TS15, RNA in situ) PMID:9508085; (TS11, RNA in situ) PMID:9508085; 2 more
- Mir106a (microRNA 106a): (TS15, RNA in situ) PMID:22187428
- Smad2 (SMAD family member 2): (TS15, immunohistochemistry) PMID:12799085; (TS13, immunohistochemistry) PMID:12799085; 1 more
- Actc1 (actin, alpha, cardiac muscle 1): (TS13, immunohistochemistry) PMID:18400219
- Dab2 (disabled 2, mitogen-responsive phosphoprotein): (TS15, RNA in situ) PMID:10779506
- Lgals2 (lectin, galactose-binding, soluble 2): (TS13, RNA in situ) PMID:17683524
- Fgfr4 (fibroblast growth factor receptor 4): (TS13, RNA in situ) PMID:1723680; (TS22, RNA in situ) PMID:1723680
- Epcam (epithelial cell adhesion molecule): (TS22, immunohistochemistry) PMID:25290738

Further genes annotated to more specific terms (17):
- Adgre1 (adhesion G protein-coupled receptor E1)
- Cd44 (CD44 antigen)
- Cpgi5563
- Ctsd (cathepsin D)
- Fgfr1 (fibroblast growth factor receptor 1)
- Ggt1 (gamma-glutamyltransferase 1)
- Ipp (IAP promoted placental gene)
- Mrc1 (mannose receptor, C type 1)
- Pdgfb (platelet derived growth factor subunit B)
- Pdgfrb (platelet derived growth factor receptor, beta polypeptide)
- Scarb1 (scavenger receptor class B, member 1)
- Serpina1
- Slc20a1 (solute carrier family 20, member 1)
- Smarca4 (SWI/SNF related, matrix associated, actin dependent regulator of chromatin, subfamily a, member 4)
- Sparc (secreted acidic cysteine rich glycoprotein)
- Trim71 (tripartite motif-containing 71)
- Xist (inactive X specific transcripts)
